Indibacter alkaliphilus LW1: curated Gene Ontology annotations
Source: UniProt-GOA
Evidence codes: EXP inferred from experiment

(S)-2-hydroxyglutarate dehydrogenase activity (molecular function, GO:0047545)
- A33Q_0852 (L-2-hydroxyglutarate dehydrogenase): enables, EXP PMID:34555022
